Set: pdr-1
Species: Caenorhabditis elegans
Database: WormEnrichr library PPI Hubs BioGRID 2018
Set type: interaction partners of the named gene

Genes (11):
cgh-1, nhr-111, pbs-7, rpl-8, rps-8, tbb-2, ttm-1, ttr-54, Y39B6A.1, Y53H1A.2, zyg-8
